Gap-filling DNA repair synthesis and ligation in GG-NER
Rattus norvegicus, Reactome, Enrichment Map gene sets

Identifier: R-RNO-5696397.1
Note: members projected from human orthologs

Genes (22):
Pcna, Pold1, Pold2, Pold3, Pold4, Pole, Pole2, Pole3, Pole4, Polk, Rfc1, Rfc2, Rfc3, Rfc4, Rfc5, Rpa1, Rpa2, Rpa3, Rps27a, Ubb, Ubbl1, Ubc
